Organism: Mus musculus
Source: TFLink, small-scale evidence

Targets (1):
- Egr1 (early growth response 1): inferred by curator [TRRUST]; PMID 17327421, 29087512

Transcription factor: Mapk14 (mitogen-activated protein kinase 14)
